pyruvate dehydrogenase complex
Nakaseomyces glabratus CBS 138, Gene Ontology annotations

A multi-enzyme complex that catalyzes the oxidative decarboxylation of pyruvate to form acetyl-CoA. The complex comprises multiple copies of three enzymes referred to as E1, E2 and E3: pyruvate dehydrogenase (E1, which may be a homodimer or a heterotetramer of two alpha and two beta subunits, depending on species), dihydrolipoamide S-acetyltransferase (E2), and dihydrolipoamide dehydrogenase (E3). Additional proteins may also be present.

Identifier: GO:0045254
Synonyms: pyruvate dehydrogenase complex (lipoamide)
Parent terms: is a alpha-ketoacid dehydrogenase complex; is a acetyltransferase complex
Aspect: cellular component
Evidence codes: IEA electronic annotation

Genes annotated directly (2):
- CAGL0G09361g: part of, IEA
- CAGL0J10186g: part of, IEA
